# ZNF530 (zinc finger protein 530)

Organism: Homo sapiens
Source: ChEA3 tissue library, innate immunity
Content: genes co-expressed with the factor in samples of this tissue

Co-expressed genes (300):
RP11-849H4.2, NDUFAF6, PHB1P20, DUSP19, CTD-3092A11.1, RP11-554D14.2, RP6-166C19.12, RP6-166C19.13, RP6-166C19.15, RP6-166C19.19, RP6-166C19.21, GPR143, IGKV1-35, CTC-360J11.5, HSFY5P, RP1-300I2.3, RPL7AP13, RP11-657G5.2, CT47A10, CT47A2, CT47A3, CT47A4, CT47A5, CT47A8, CT47A9,
DEFB112, RP11-359P18.2, RP5-1021I20.7, RP11-413N13.1, MTND4LP19, RP11-359P18.8, ZNF519P2, TTI1, TP53TG3GP, RP11-324E6.4, IGKV2-19, RP11-1299A16.1, HNRNPDLP3, RP11-66B24.3, IGHVIII-67-2, AC009161.1, AC004022.7, RP11-25D10.1, RAB11AP2, MTCYBP6, RP11-74M13.3, RP11-432M8.10, AC087651.1, RP11-790I12.4, RP4-710L4.2,
YME1L1P1, RP11-598F17.2, RP11-373F14.2, TRIM60P9Y, RP11-97I14.1, AC063956.1, AC063956.2, RP11-568A7.1, RP11-744J10.2, RP5-1014O16.9, RP11-42I10.3, RP11-265D19.8, RP11-472F19.1, RP11-183E24.1, RP11-289E15.1, IGKV2D-36, RP11-726G23.11, RP1-81D8.4, CFTRP2, MTATP6P30, CTD-2526A2.5, RP11-111A24.1, RP11-163I18.2, ABHD17AP7, PRAMEF11,
CLUHP2, TP53TG3HP, LCE4A, CTD-2151L9.2, RBBP4P6, COX6CP5, DEFB106A, CTD-2151A2.3, RP11-363G10.3, OR2AS2P, RP1-197O17.3, RP11-944L7.6, RP13-177J6.4, AC137527.2, IGHD2OR15-2A, IGHD2OR15-2B, KRTAP19-9P, ELOCP5, MTCO1P52, RP13-34L8.7, TOMM22P6, CDY14P, CDY23P, NCSTNP1, RP11-21I4.4,
SPRR2C, USP9YP17, MTBP, RP1-140K8.3, RP11-292K15.1, LL22NC03-23C6.15, MTND4LP16, RP11-666A1.7, RP11-993B23.1, CYP3A54P, IGLL4P, RP11-42L13.2, RP11-467L19.6, RP11-483E23.10, TUBB1P2, RP11-359P18.5, AC009969.1, AC009491.1, AL133475.1, CYP2C60P, IGLV3-26, RP11-369J21.11, RP11-716D19.1, KRTAP19-6, RP11-82O2.2,
AL137164.1, CTC-457E21.7, RP11-192I24.1, RP11-443C10.3, RP11-90P16.2, RP4-730D4.1, RP6-29D12.2, ZYXP1, RP11-56L13.6, DEFA7P, CTD-2151A2.2, RP11-432M8.21, RP11-736N17.9, AC005042.3, ABC12-47043100G14.2, AC005042.1, AC005176.1, AC006499.9, AC007322.5, AC008622.1, AC008641.1, AC009121.1, AC009947.5, AC010086.5, AC010141.8,
AC010518.2, AC011380.1, AC012363.1, AC015818.6, AC016734.1, AC017019.1, AC018902.1, AC022210.1, AC026449.1, AC055866.1, AC069499.1, AC073130.2, AC087499.8, AC091304.1, AC098784.1, AC104581.1, AC105009.1, AC126407.1, AC137675.1, AL049872.1, AL135842.1, AL138751.1, AL158839.1, AL356135.1, AP001506.1,
AP001888.1, BPY2DP, BRK1P2, BTG4P1, CDY11P, CDY19P, CDY8P, CH17-184J24.2, CH17-184J24.3, CH17-184J24.4, CH17-184J24.5, CH17-220P3.1, CH17-220P3.2, CH17-220P3.3, COX6B1P7, CR759815.1, CR847794.1, CT476828.1, CT476828.10, CT476828.12, CT476828.13, CT476828.14, CT476828.15, CT476828.16, CT476828.17,
CT476828.18, CT476828.19, CT476828.2, CT476828.23, CT476828.24, CT476828.25, CT476828.3, CT476828.4, CT476828.6, CT476828.7, CT476828.8, CT476828.9, CTD-2026D23.1, CTD-2031P19.4, CYP3A137P, CYP4A43P, DUX4L1, DUX4L2, DUX4L3, DUX4L5, DUX4L6, FAM197Y1P, FCF1P9, GPM6BP1, GPM6BP2,
GPM6BP3, GU182339.6, GU182343.5, GU182353.5, GU182354.3, GU182354.5, GU182355.5, GU182358.3, HSFY6P, HSFY7P, HSFY8P, IGHD1-1, IGHD1-14, IGHD1-20, IGHD1-26, IGHD1-7, IGHD1OR15-1A, IGHD1OR15-1B, IGHD2-21, IGHD3OR15-3A, IGHD3OR15-3B, IGHD4-11, IGHD4-17, IGHD4-23, IGHD4-4,
IGHD4OR15-4A, IGHD4OR15-4B, IGHD5-12, IGHD5-18, IGHD5-24, IGHD5-5, IGHD5OR15-5A, IGHD5OR15-5B, IGHD6-13, IGHD6-19, IGHD6-25, IGHD6-6, IGHD7-27, IGHV1OR16-2, IGHVII-15-1, IGHVII-40-1, IGHVII-53-1, IGHVII-67-1, IGHVIII-22-2, IGHVIII-25-1, IGHVIII-26-1, IGHVIII-5-1, IGKV2-36, KRTAP19-11P, KRTAP5-14P,
KRTAP9-10P, KRTAP9-11P, LA16C-60G3.5, MICG, MTCO1P35, MTND1P12, NMTRS-TGA3-1, OR2U2P, OR8I4P, PLA2G12AP2, PRAMEF28P, RAB9AP5, RP1-138A5.2, RP1-232L24.5, RP1-37N7.7, RP1-52J10.9, RP1-60G11.1, RP1-66C13.2, RP1-85D24.4, RP1-91N13.1, RP11-1236K1.11, RP11-139F9.1, RP11-1437A8.7, RP11-143N13.3, RP11-144A16.5
